Organism: Mus musculus (genes given as human orthologs)
Source: Harmonizome dataset MPO Gene-Phenotype Associations
Set type: phenotype
Association: gene-phenotype associations from phenotyping studies of knockout mice
Measurement: association by various assays depending on phenotype

Genes (16):
SELENOF, GPR161, NHS, LIM2, BCAR3, ADAM17, COL4A1, MITF, CRYGD, GJA8, CRYGA, CDKN1C, CRYAA, COL4A2, FOXE3, MIP

Gene set: vacuolated lens
fluid filled cavities are present in the cytoplasm of the transparent structure of the eye responsible for focusing light (Mammalian Phenotype Ontology, MP_0011697)
Link: http://www.informatics.jax.org/searches/Phat.cgi?id=MP:0011697
